# GO0051491 positive regulation of filopodium assembly

Organism: Mus musculus
Source: miEAA, miRWalk GO mature

microRNAs (20):
- mmu-miR-301b-3p
- mmu-miR-30e-5p
- mmu-miR-340-5p
- mmu-miR-362-5p
- mmu-miR-1a-3p
- mmu-miR-297a-5p
- mmu-miR-122-5p
- mmu-miR-541-5p
- mmu-miR-758-3p
- mmu-miR-425-5p
- mmu-let-7b-5p
- mmu-miR-7b-5p
- mmu-miR-133a-3p
- mmu-miR-181a-5p
- mmu-miR-34b-5p
- mmu-miR-26a-5p
- mmu-miR-190a-5p
- mmu-miR-29b-3p
- mmu-miR-124-3p
- mmu-miR-15a-5p
